foveal hypoplasia 2
Rattus norvegicus, Alliance of Genome Resources disease annotations

A retinal disease characterized by foveal hypoplasia with decreased visual acuity and nystagmus that has material basis in homozygous or compound heterozygous mutation in the SLC38A8 gene on chromosome 16q23.3. Optic nerve decussation defects and anterior segment dysgenesis are also frequently seen.

Identifier: DOID:0070531
Synonyms: FHONDA; FOVEAL HYPOPLASIA 2 AND OPTIC NERVE MISROUTING WITH OR WITHOUT ANTERIOR SEGMENT DYSGENESIS; FOVEAL HYPOPLASIA 2 WITH OR WITHOUT OPTIC NERVE MISROUTING AND/OR ANTERIOR SEGMENT DYSGENESIS; Foveal Hypoplasia and Anterior Segment Dysgenesis; FOVEAL HYPOPLASIA AND OPTIC NERVE MISROUTING WITH OR WITHOUT ANTERIOR SEGMENT DYSGENESIS; FOVEAL HYPOPLASIA - OPTIC NERVE DECUSSATION DEFECT - ANTERIOR SEGMENT DYSGENESIS SYNDROME
Parent terms: is a autosomal recessive disease; is a retinal disease; is a Foveal Hypoplasia; is a Eye Abnormalities
Evidence codes: IEA electronic annotation

Associated genes (1):
- Slc38a8 (solute carrier family 38, member 8): implicated via orthology, IEA based on SLC38A8 (Hsa), Slc38a8 (Mmu)
